peptide butyryltransferase activity
Nakaseomyces glabratus CBS 138, Gene Ontology annotations

Catalysis of the reaction: butyryl-CoA + lysine in peptide = CoA + N-butyryl-lysine-peptide.

Identifier: GO:0140065
Parent terms: is a acyltransferase activity, transferring groups other than amino-acyl groups
Aspect: molecular function
Evidence codes: IEA electronic annotation

Genes annotated directly (1):
- CAGL0J03696g: enables, IEA
